U1 snRNP
Homo sapiens, Harmonizome dataset GO Cellular Component Annotations 2023

A ribonucleoprotein complex that contains small nuclear RNA U1. (Gene Ontology, GO_0005685)

Link: http://amigo.geneontology.org/amigo/term/GO:0005685
Set type: cellular component
Association: gene-cellular component associations from curated gene annotations
Measurement: association by literature curation

Genes (19):
- HNRNPC (heterogeneous nuclear ribonucleoprotein C)
- LUC7L (LUC7 like)
- LUC7L2 (LUC7 like 2, pre-mRNA splicing factor)
- LUC7L3 (LUC7 like 3 pre-mRNA splicing factor)
- PRPF39 (pre-mRNA processing factor 39)
- PRPF40A (pre-mRNA processing factor 40A)
- PRPF40B (pre-mRNA processing factor 40B)
- SNRNP70 (small nuclear ribonucleoprotein U1 subunit 70)
- SNRPA (small nuclear ribonucleoprotein polypeptide A)
- SNRPB (small nuclear ribonucleoprotein polypeptides B and B1)
- SNRPB2 (small nuclear ribonucleoprotein polypeptide B2)
- SNRPD1 (small nuclear ribonucleoprotein D1 polypeptide)
- SNRPD2 (small nuclear ribonucleoprotein D2 polypeptide)
- SNRPD3 (small nuclear ribonucleoprotein D3 polypeptide)
- SNRPE (small nuclear ribonucleoprotein polypeptide E)
- SNRPF (small nuclear ribonucleoprotein polypeptide F)
- SNRPG (small nuclear ribonucleoprotein polypeptide G)
- SNRPGP15 (small nuclear ribonucleoprotein polypeptide G pseudogene 15)
- SNRPN (small nuclear ribonucleoprotein polypeptide N)
